microRNA set: Synj2bp
Species: Mus musculus
Database: miEAA, miRTarBase mature

microRNAs (23):
mmu-miR-467g mmu-miR-466n-3p mmu-miR-466m-3p mmu-miR-466a-3p mmu-miR-362-3p mmu-miR-1247-5p mmu-miR-335-3p mmu-miR-466k mmu-miR-1903 mmu-miR-466l-5p mmu-miR-466d-5p mmu-miR-466e-3p mmu-miR-5119 mmu-miR-329-3p mmu-miR-669m-3p mmu-miR-466o-3p mmu-miR-466d-3p mmu-miR-466i-5p mmu-miR-297b-3p mmu-miR-875-5p mmu-miR-5113 mmu-miR-466i-3p mmu-miR-881-3p
